Organism: Homo sapiens
Source: Harmonizome dataset Phosphosite Textmining Biological Term Annotations
Set type: biological term
Association: protein-biological term associations by occurrence of biological term in abstracts of publications describing phosphosite on protein
Measurement: association by text-mining

Genes (70):
ADAM17, AKT1, ATXN1, BAD, BAX, BCL2L11, CAMK2B, CAMK4, CDC20, CPEB1, CREB1, DAB1, DCX, DNER, DNM1, DPYSL2, DPYSL3, DUSP1, EIF2S1, ETV1, FOXG1, FOXO1, FOXO3, GABRB3, GABRG2,
GFAP, GPM6A, GRIA2, GRIA3, GRIA4, GRID2, GRIN2C, GSK3A, GSK3B, H1-2, HTT, IRX2, ITGA3, ITPR1, JUN, KCNJ12, KHDRBS1, LMTK1, MAP2, MAPK1, MAPK3, MAPK8, MAPT, MDM4, MEF2A,
NEFL, NEUROD1, NFKBIB, NOS1, PDE4A, PDE5A, PPP1R17, PPP2CA, PRKCG, PRKRA, PTEN, RAF1, RB1, RIMS1, RPH3A, SNCA, STK4, TH, TLE1, TP53

Set: cerebellum
A large dorsally projecting part of the brain concerned especially with the coordination of muscles and the maintenance of bodily equilibrium, situated between the brain stem and the back of the cerebrum , and formed in humans of two lateral lobes and a median lobe. (BRENDA Tissue and Enzyme Source Ontology, BTO_0000232)
